Organism: Mus musculus
Source: miEAA, GO Annotations indirect mature

microRNAs (1):
- mmu-miR-26a-5p

microRNA set: protein insertion into mitochondrial membrane (GO:0051204)
